LRRC4
Homo sapiens, miEAA, miRTarBase mature

microRNAs (17):
- hsa-miR-124-3p
- hsa-miR-182-5p
- hsa-miR-204-5p
- hsa-miR-211-5p
- hsa-miR-335-5p
- hsa-miR-4287
- hsa-miR-4469
- hsa-miR-4685-3p
- hsa-miR-495-3p
- hsa-miR-5688
- hsa-miR-627-3p
- hsa-miR-6832-3p
- hsa-miR-6845-3p
- hsa-miR-6867-3p
- hsa-miR-6895-3p
- hsa-miR-7113-3p
- hsa-miR-8063
